Organism: Homo sapiens
Source: Probes & Drugs

Targets (9):
- HTR2A (5-hydroxytryptamine receptor 2A): antagonist; biochemical pActivity 6.45; cellular pActivity 6.8
- MTOR (mechanistic target of rapamycin kinase): cellular pActivity 4.76
- HTR4 (5-hydroxytryptamine receptor 4): biochemical pActivity 5.5
- HTR1B (5-hydroxytryptamine receptor 1B): biochemical pActivity 6.4
- HTR7 (5-hydroxytryptamine receptor 7): biochemical pActivity 6.1
- HTR2B (5-hydroxytryptamine receptor 2B): antagonist; biochemical pActivity 6.9; cellular pActivity 7.0
- HTR2C (5-hydroxytryptamine receptor 2C): antagonist; biochemical pActivity 8.6; cellular pActivity 9.0
- FYN (FYN proto-oncogene, Src family tyrosine kinase): biochemical pActivity 6.0
- SLC6A4 (solute carrier family 6 member 4): biochemical pActivity 5.75

Compound: SB 242084
